microRNA set: SOX2-OT
Species: Homo sapiens
Database: miEAA, miRTarBase mature

microRNAs (1):
- hsa-miR-375-3p
